Organism: Homo sapiens
Source: Enrichr library Virus-Host PPI P-HIPSTer 2020
Set type: human proteins that interact, or are predicted to interact, with a virus or viral protein
Resource: http://phipster.org/

Genes (51):
- APP (amyloid beta precursor protein)
- ATM (ATM serine/threonine kinase)
- BAD (BCL2 associated agonist of cell death)
- BAG3 (BAG cochaperone 3)
- BAK1 (BCL2 antagonist/killer 1)
- BBC3 (BCL2 binding component 3)
- BCL2 (BCL2 apoptosis regulator)
- BCL2A1 (BCL2 related protein A1)
- BCL2L1 (BCL2 like 1)
- BCL2L13 (BCL2 like 13)
- BCL2L14 (BCL2 like 14)
- BID (BH3 interacting domain death agonist)
- BMF (Bcl2 modifying factor)
- BOK (BCL2 family apoptosis regulator BOK)
- BRCA1 (BRCA1 DNA repair associated)
- COPB1 (coat protein complex I subunit beta 1)
- CSNK2A1 (casein kinase 2 alpha 1)
- CTNNB1 (catenin beta 1)
- CUL3 (cullin 3)
- EGFR (epidermal growth factor receptor)
- EP300 (EP300 lysine acetyltransferase)
- ESR1 (estrogen receptor 1)
- EZR (ezrin)
- FN1 (fibronectin 1)
- GRB2 (growth factor receptor bound protein 2)
- GTF3C1 (general transcription factor IIIC subunit 1)
- HSPA4 (heat shock protein family A (Hsp70) member 4)
- HSPA5 (heat shock protein family A (Hsp70) member 5)
- MCL1 (MCL1 apoptosis regulator, BCL2 family member)
- MSN (moesin)
- NPM1 (nucleophosmin 1)
- PFAS (phosphoribosylformylglycinamidine synthase)
- PSMD1 (proteasome 26S subunit, non-ATPase 1)
- PSMD4 (proteasome 26S subunit ubiquitin receptor, non-ATPase 4)
- RAD23B (RAD23 nucleotide excision repair protein B)
- SFN (stratifin)
- SIRT1 (sirtuin 1)
- SMAD3 (SMAD family member 3)
- SQSTM1 (sequestosome 1)
- SRC (SRC proto-oncogene, non-receptor tyrosine kinase)
- STAT1 (signal transducer and activator of transcription 1)
- STAT3 (signal transducer and activator of transcription 3)
- TP53 (tumor protein p53)
- VCAM1 (vascular cell adhesion molecule 1)
- XPO5 (exportin 5)
- YWHAB (tyrosine 3-monooxygenase/tryptophan 5-monooxygenase activation protein beta)
- YWHAE (tyrosine 3-monooxygenase/tryptophan 5-monooxygenase activation protein epsilon)
- YWHAG (tyrosine 3-monooxygenase/tryptophan 5-monooxygenase activation protein gamma)
- YWHAH (tyrosine 3-monooxygenase/tryptophan 5-monooxygenase activation protein eta)
- YWHAQ (tyrosine 3-monooxygenase/tryptophan 5-monooxygenase activation protein theta)
- YWHAZ (tyrosine 3-monooxygenase/tryptophan 5-monooxygenase activation protein zeta)

Gene set: Human gammaherpesvirus 4 hypothetical BALF1 protein (gene: BALF1)
